Organism: Homo sapiens
Source: Enrichr library Rummagene signatures
Set type: gene sets mined from supplementary tables of open-access papers
Resource: https://rummagene.com/

Labelled up (47):
- ELOB (elongin B)
- HAND2 (heart and neural crest derivatives expressed 2)
- HNF4G (hepatocyte nuclear factor 4 gamma)
- HSPA5 (heat shock protein family A (Hsp70) member 5)
- MEIS3 (Meis homeobox 3)
- MEIS3P1 (Meis homeobox 3 pseudogene 1)
- MEIS3P2 (Meis homeobox 3 pseudogene 2)
- MLXIPL (MLX interacting protein like)
- NCK2 (NCK adaptor protein 2)
- NDUFA13 (NADH:ubiquinone oxidoreductase subunit A13)
- NEUROD1 (neuronal differentiation 1)
- NGF (nerve growth factor)
- NPM1 (nucleophosmin 1)
- NR6A1 (nuclear receptor subfamily 6 group A member 1)
- NRARP (NOTCH regulated ankyrin repeat protein)
- PAX6 (paired box 6)
- PF4 (platelet factor 4)
- PF4V1 (platelet factor 4 variant 1)
- PHB2 (prohibitin 2)
- PIK3R2 (phosphoinositide-3-kinase regulatory subunit 2)
- PPP1CA (protein phosphatase 1 catalytic subunit alpha)
- PRKACA (protein kinase cAMP-activated catalytic subunit alpha)
- PRKD1 (protein kinase D1)
- PSMB5 (proteasome 20S subunit beta 5)
- PSMC2 (proteasome 26S subunit, ATPase 2)
- PTGIS (prostaglandin I2 synthase)
- RAB26 (RAB26, member RAS oncogene family)
- RORB (RAR related orphan receptor B)
- SLC38A3 (solute carrier family 38 member 3)
- SNAI2 (snail family transcriptional repressor 2)
- SRF (serum response factor)
- STK40 (serine/threonine kinase 40)
- SUSD4 (sushi domain containing 4)
- TAF9 (TATA-box binding protein associated factor 9)
- TBL1X (transducin beta like 1 X-linked)
- TBL1Y (transducin beta like 1 Y-linked)
- TCF21 (transcription factor 21)
- TCF7 (transcription factor 7)
- TEAD3 (TEA domain transcription factor 3)
- TLR4 (toll like receptor 4)
- TRIM6 (tripartite motif containing 6)
- TRIP6 (thyroid hormone receptor interactor 6)
- TWIST1 (twist family bHLH transcription factor 1)
- TXK (TXK tyrosine kinase)
- USP2 (ubiquitin specific peptidase 2)
- YBX1 (Y-box binding protein 1)
- ZFP36L2 (ZFP36 like 2 zinc finger CCCH-type)

Gene set: PMC6547541-13059 2019 1713 MOESM2 ESM.xlsx-PageRank UP-Unnamed 32
Study: PMC6547541
